Organism: Homo sapiens
Source: DISEASES (Jensen lab), knowledge channel; confidence from 1 to 5

Genes annotated directly (5):
- HPRT1 (hypoxanthine phosphoribosyltransferase 1): confidence 4, UniProtKB-KW
- PRPS1 (phosphoribosyl pyrophosphate synthetase 1): confidence 4, UniProtKB-KW
- SAA1 (serum amyloid A1): confidence 3, AmyCo | confidence 4, AmyCo
- SAA2 (serum amyloid A2): confidence 3, AmyCo | confidence 4, AmyCo
- TTR (transthyretin): confidence 3, AmyCo

Genes annotated directly: confidence 5, MedlinePlus (55):
ABCG2 ALDH1A2 ANKRD55 ASTN2 CARD14 CARD9 CCN6 CD247 COL11A1 COL1A1 CTLA4 DOT1L ERAP1 ERAP2 FAS GDF5 HLA-A HLA-B HLA-C HLA-DPB1 HLA-DQA1 HLA-DQB1 HLA-DRB1 HLA-G IL12B
IL13 IL17A IL1A IL1R1 IL1R2 IL23R IL27 IL2RA IL2RB IL6 IL6R LACC1 MCF2L MIF NCOA3 PTGER4 PTPN2 PTPN22 RUNX1 SLC11A1 SLC2A9 STAT3 STAT4 TNF TNFAIP3
TRAF1 TRAF3IP2 TYK2 UBE2L3 ZFP36L1

Further genes annotated to more specific terms (21):
- ACTA1 (actin alpha 1, skeletal muscle)
- CHRNA1 (cholinergic receptor nicotinic alpha 1 subunit)
- CHRND (cholinergic receptor nicotinic delta subunit)
- CHRNG (cholinergic receptor nicotinic gamma subunit)
- FBN2 (fibrillin 2)
- KAT6B (lysine acetyltransferase 6B)
- LMX1B (LIM homeobox transcription factor 1 beta)
- MMP14 (matrix metallopeptidase 14)
- MYBPC1 (myosin binding protein C1)
- MYH3 (myosin heavy chain 3)
- NOD2 (nucleotide binding oligomerization domain containing 2)
- NOG (noggin)
- PMP22 (peripheral myelin protein 22)
- RAPSN (receptor associated protein of the synapse)
- SLC29A3 (solute carrier family 29 member 3)
- SLC2A10 (solute carrier family 2 member 10)
- TNNI2 (troponin I2, fast skeletal type)
- TNNT3 (troponin T3, fast skeletal type)
- TPM2 (tropomyosin 2)
- TPM3 (tropomyosin 3)
- UBA1 (ubiquitin like modifier activating enzyme 1)

Term: bone inflammation disease
A bone disease that results in inflammation of the located in bone.
Identifier: DOID:3342
Synonyms: Bone Inflammation; bone inflammatory disease; inflammatory disorder of bone; osteitis
Parent terms: is a bone disease
Child terms with annotated genes: osteomyelitis (2); arthropathy (80); Caffey disease (1); arthritis (60)
